Organism: Drosophila melanogaster
Source: Gene Ontology annotations
Aspect: biological process
Evidence codes: IMP mutant phenotype

Genes annotated directly (1):
- Myc (Myc): involved in, IMP PMID:28520736

GO term: nucleologenesis
A cellular process that results in the biosynthesis of constituent macromolecules, assembly, and arrangement of constituent parts of a nucleolus, a small, dense body one or more of which are present in the nucleus of eukaryotic cells.
Identifier: GO:0017126
Synonyms: nucleolus biogenesis
Parent terms: is a nucleolus organization; is a cellular component biogenesis
